MED17
Homo sapiens, Harmonizome dataset Pathway Commons Protein-Protein Interactions

mediator complex subunit 17. The activation of gene transcription is a multistep process that is triggered by factors that recognize transcriptional enhancer sites in DNA. These factors work with co-activators to direct transcriptional initiation by the RNA polymerase II apparatus. The protein encoded by this gene is a subunit of the CRSP (cofactor required for SP1 activation) complex, which, along with TFIID, is required for efficient activation by SP1. This protein is also a component of other multisubunit complexes e.g. thyroid hormone receptor-(TR-) associated proteins which interact with TR and facilitate TR function on DNA templates in conjunction with initiation factors and cofactors. [provided by RefSeq, Jul 2008] (NCBI Entrez Gene Database, 9440)

Link: http://www.ncbi.nlm.nih.gov/gene/9440
Set type: interacting protein
Association: protein-protein associations from low-throughput or high-throughput protein-protein interaction data
Measurement: association by data aggregation

Genes (675):
YWHAG, DHRS7B, HEATR4, VCP, RRBP1, HNRNPH2, MYH4, CNTRL, RPL23, SYNGAP1, TM9SF4, FBXW7, ZFR, RPS20, PIK3R4, MED19, SMN2, SPAG5, RAB14, ACTR3, NDUFS2, TOGARAM1, DDOST, DNAJB12, RFC2,
RUVBL1, PURB, H2BC12L, SRSF3, TRIM28, APMAP, MYO1C, SND1, TUBA1C, CLPX, CANX, NUMA1, RBM39, DYNC1H1, DIMT1, FLNB, RPF2, AFF1, POLR2D, KPNA4, CCAR1, MED7, NOMO1, RAB5C, TRAP1,
TAF1, LAMB1, RPN1, MYO3B, MED16, ANAPC5, GTF3C2, FDFT1, ZNF281, NCOR1, ATP5F1B, MSH6, PES1, INTS6, PPT1, SURF6, RPL7A, NAT10, CCNC, LRPPRC, PSMC6, MED20, NEBL, NKRF, MRPS22,
NELFE, CBX4, PIP, ARFGEF2, NUP205, CTDP1, YWHAB, XPO5, MTA2, ESYT2, NEFH, ZC3H13, DNALI1, COPA, RBM43, DDX21, CCDC106, ANKFY1, RPS4X, MED21, MED8, YWHAZ, UBA52, TAF6, MED27,
GLUD1, RBM14, MED28, RPL29, CDC16, SUPT6H, DDX3X, GPN3, SMC4, POLR2A, LYZ, ZC3HAV1, CLU, AP2A1, MED9, AGPS, EEF1A1, DDB1, KHDRBS1, TRIM24, TBC1D15, PABPC3, GATA1, CLPB, PGRMC1,
HCFC1, GTF3C1, POLR2G, EMD, AKAP9, VAC14, FMR1, DDX50, SF1, CERS1, DYNC1LI2, HEATR1, ATG2A, RBM10, SUPT5H, DDX52, DAP3, HADHA, PRKAR2A, WDR33, MED1, ATP2A2, PRDX4, EIF4A1, H4C6,
CLCC1, EPAS1, ERC1, DHRS7, FLG, SERBP1, RPS11, HSPA8, CLASP2, SNRPD1, RPS4Y1, ATAD3C, LETM1, MED22, PGAM5, TFIP11, ARPC2, MED10, MED24, SCCPDH, PABPC5, MYO1D, DLGAP4, SF3A1, NIPSNAP1,
DYNC1I2, MED26, ATP1A1, RPS3, ATAD3A, RIMS2, ELL2, DICER1, TTI1, BAZ1A, PRDX3, SRP68, SLC7A6, TAF4B, RPS18, PYCR2, PRRC2C, P3H1, CDK11B, BRD8, FBL, HM13, CYB5R3, EXOSC10, TMX1,
TTN, HNRNPF, SPTLC2, UBB, DDX41, HACD3, RPLP0P6, ALDH3A2, RPL17, SUZ12, HNF4A, CLCF1, ESR2, LUC7L3, LPCAT1, FANCD2, KAT2A, CDK19, TRIP4, SMTN, NOP56, P4HB, MED31, AZGP1, POLR2J,
GNPAT, DYNC1LI1, TAF5, SMARCA5, LMAN2, ZNHIT3, BRCA1, SIPA1L2, THOC6, NELFB, RAB6A, INTS1, HSPD1, SEMG2, SLC25A3, RPS13, SUCLA2, HSD17B12, GNL2, RPL3L, EIF2A, CSTF1, POLR2F, MED13, UBN1,
YWHAE, MYH13, ACSM2B, ZSWIM9, FIP1L1, UNC45A, ZCCHC10, ZFP91, HSPA6, SF3B3, POLR2I, SMC1A, TMLHE, SREBF1, GDPD1, DOK6, KANSL3, PELP1, ANAPC2, NUP93, RPL36AL, PHGDH, USP49, RPL7, NRIP1,
STAU1, KPNA2, GCC2, ACTB, MIDEAS, HECTD1, WNK4, EAF2, MLLT1, NUP210, PLA2G7, ANAPC1, NCBP1, RAB5B, GTF3C5, PTOV1, DPM1, DHX15, TAF10, MED15, TMEM161A, RAB7A, COIL, AFF4, ESYT1,
RANGAP1, MOGS, GSN, EXOC4, HDAC6, PPRC1, DDX39A, MRPL45, EPB41L5, HSPA9, NSDHL, SACM1L, FAR1, NOL8, MTDH, MED30, CWC15, PRPH, MED14, MED25, RAD23B, MYH7, DDX20, NCLN, RRP1B,
YWHAQ, BCAP31, NOC4L, COPB1, INTS12, PRPF19, SSR1, LYAR, VAT1, WDR62, ATP5PO, IPO4, RPS17, PIKFYVE, RPL14, STT3B, AKAP8, CWC27, CCNT1, MRPS9, EAF1, SPTBN2, KLHDC2, FAF2, TRAFD1,
RPL32, LAS1L, SLC7A5, PTCD3, ELL3, MRPS15, CPT1A, ACIN1, LONP1, SLC3A2, SHROOM3, RPS6, ACAD11, HUWE1, RPL3, HSPA1B, MYH7B, PPIG, NONO, UTP14A, GOLGA3, POLR2H, PROSER2, TAF3, SCO2,
PRMT5, CTNNB1, MRPS31, UBE3C, HR, LIMA1, AIFM1, BICD1, GCN1, MYH14, KRI1, TAF7, GPN1, ZNF638, MYL6, SMC3, GSPT1, RBM47, TOMM70, MDN1, TAF11, GNB3, CDC23, RPL36, HAUS7,
EPS15L1, PRP4K, RDH13, DDX39B, ATP5F1C, TMPO, PTPN1, RPL10A, TCEA1, SPOUT1, RNPS1, RPL23A, HLA-C, ACSL4, UBTF, DHCR7, KANK2, SRRM2, INTS10, ABCC5, B3GNT1, CIP2A, BRD4, SUPT7L, GFAP,
TFRC, TBCD, MRPS2, TAF2, POM121, BCL6, GTPBP4, RPS7, RRP1, DCD, CAD, ATP5F1A, RECQL5, KATNAL2, DDX31, NOP58, MED23, CDC5L, ELL, STK31, BAIAP2L1, TTC21B, MRPS21, CPSF6, CLPTM1,
MYC, SLC25A5, UBC, RPS25, CSE1L, HCFC2, NLRX1, ATR, SPTLC1, H1-2, BARD1, PSMD12, PSMD1, MRPS5, CGN, GTF2B, HERC2, APOD, PTPN23, ARL8B, RDH11, WDR18, RBM28, MTX1, ZNF512B,
RPS27L, RPS24, EXOSC4, FXR2, PREPL, SEC61A1, RFC4, CAPRIN1, VIM, SRPRB, UBR5, TCOF1, RPS16, ZBTB9, RFC1, PPARGC1A, PBRM1, RTCB, COPB2, ATAD3B, TADA2A, THRA, FLNC, DNAJA2, CDK9,
TOR1AIP1, TRIP13, EPHX1, RPAP2, AFG3L2, TUBA1B, UBR3, LACTB, RBM25, RPS9, RAB8A, OSBPL8, TUBB4B, QKI, NELFCD, CCT3, SEC22B, SRSF2, TAF9, MRPS35, CMSS1, VMAC, MED29, RRP12, CCNT2,
TP53, MED12, TAF15, LMNA, SMARCC2, MED11, RPL13AP3, ACSL1, MED4, RACK1, POLR2E, RAB4A, GTF3C3, PRPF31, CNN1, SENP3, HSPA1L, STN1, NOLC1, CHD9, SMARCA4, ATP2B4, ATP5PB, EFTUD2, NCOA3,
MAX, MRPS27, MYBBP1A, PTBP1, GOLGA4, MRPS17, TAF13, ACSL3, AHCTF1, DNTTIP1, MED6, PGRMC2, HAX1, NPM1, ARG1, PWP1, TAF4, WRNIP1, IPO7, TRRAP, RMDN3, POLR2K, SPRR1B, GTF2F2, NBPF8,
PARP1, GIGYF1, MED13L, VPS41, EDC4, PNN, LRRC1, TARDBP, ATP1B3, SIN3A, TAF8, TNPO1, RALY, DBN1, AUP1, RAI14, ASB2, SRP72, DNAJA1, SCN1A, MRPS6, TEX10, BAG2, UBD, IPO8,
POLR2L, MRPL44, AKAP8L, COPG2, LAD1, PRKRA, TUFM, PPP6C, DNM2, TBP, FAM120A, CTTN, HNRNPCL1, GTF3C4, RSL1D1, SUPT3H, ACTN3, TIMM50, ARFGEF1, RPL18A, SCAMP3, ESR1, PTGES2, RAB11A, MYLK2,
GTF2H1, RAB2A, CHM, INTS2, SRSF5, NELFA, LARP1, POLR2B, MED18, YME1L1, EEF1A2, MKI67, RTN4, NDUFS3, U2SURP, HP1BP3, COMT, RPLP0, TMED9, ERCC3, TRMT112, LRRC59, FTSJ3, ZC3H18, STT3A,
RBMXL2, LMBR1, RPS26, PRKDC, CDK8, POLR1E, GOLGA2, MON2, PABPC1L, RFC3, HNRNPM, ACTN1, CPSF2, IL25, POLR2C, HTATSF1, PURA, GPAT4, CYP51A1, GNL3, BCLAF1, XPO1, PKP3, SCFD1, CCT4
